2',3'-cyclic-nucleotide 2'-phosphodiesterase activity
Sus scrofa, Gene Ontology annotations

Catalysis of the reaction: nucleoside 2',3'-cyclic phosphate + H2O = nucleoside 3'-phosphate.

Identifier: GO:0008663
Parent terms: is a cyclic-nucleotide phosphodiesterase activity
Aspect: molecular function
Evidence codes: IBA biological aspect of ancestor

Genes annotated directly (1):
- ADPRM (ADP-ribose/CDP-alcohol diphosphatase, manganese dependent): enables, IBA
